Organism: Homo sapiens
Source: Harmonizome dataset Allen Brain Atlas Prenatal Human Brain Tissue Gene Expression Profiles
Set type: tissue
Association: gene-tissue associations by differential expression of gene across tissues
Measurement: gene expression by microarray

High expression (1493):
CLINT1, GSTA5, MEIOC, TLX3, GSTA1, FBXL21P, TRPC7, MZT1, MYF6, HLA-DPB1, C1orf116, MGAT4C, LURAP1L, SLITRK2, PYDC1, DIS3L, UQCRH, SPATS2L, LOC100131289, LSM11, LARP1B, HOXD12, SP6, SIPA1, ETV2,
TRAPPC3L, PCP4L1, SOWAHD, SNX16, ALDH1A3, IMPG1, LBX1-AS1, CCDC43, ASMT, RWDD2B, LOC646548, ABCA5, KLB, EBF2, TESMIN, LGALS7, RGS17, GSTM1, GSTA3, PLPP2, SMAD5-AS1, VIPR1, SERF1A, IRF6, EBF1,
MAB21L1, CNTN4, DENND10, RABGGTB, NUPR2, STS, LGALS7B, ATP5IF1, MAPK6, ZNF415, LOC154761, CCNE1, ANGPTL8, SGCZ, LTN1, RAB25, RBMS3, LOC389332, CCDC91, SPOCK1, MOB4, AMPH, KRTAP19-4, DNAJC21, RNASEL,
GSTA2, KRT25, LOC100132005, LINC00900, IFIT5, SFTPD, DEFB1, MKRN1, HLA-DPA1, EBF3, KCNIP1, SNRPN, SIPA1L2, CYSLTR2, GPR52, GYG2, BMAL1, PRLR, SPRING1, MISO1, TMEM45B, MEIOB, ISG15, TXK, EFCAB13,
LANCL1, PLA2G4A, GRIK1, ZNF136, TM4SF4, CISD1, DACH2, KIT, UBXN11, SGIP1, MEIS1, SAXO5, HCG4, POLR3B, PATJ, ANKRD30BL, UTS2B, COQ10B, FAM169A, SERF1B, LMBRD1, EPS15, ELOVL7, RAB40B, FMC1,
IL18R1, F11, CYRIB, MBD3, ELOVL4, ZHX1, OXR1, EID3, ATP23, LOC100507530, WWP1, AURKAIP1, PIP4P2, BSND, CLEC2L, COX4I1, SNHG10, MTERF2, NOXO1, FUT2, SPAG7, RSAD2, TMPRSS15, UCHL5, CHM,
GPHN, RASSF7, HENMT1, AVPI1, TGFBI, PPP2R2B, NDUFA12, KLF3-AS1, SLC25A12, HLTF, TAFA4, TNFSF4, MGC2889, BBOF1, PSTPIP2, NR1D2, MATN1, MAPK13, AZI2, RNLS, KIF25, SPINK2, C11orf40, ARLN, HYCC2,
CD83, GLYATL1, PPCS, ORC3, IDH3A, STAT4, MORF4L1, LRRIQ3, KCNJ16, BANK1, TBC1D4, RAMP2-AS1, TNNI3, SNRNP25, DDHD1, YEATS4, UQCRFS1, CCDC62, NAP1L2, C17orf75, PLD5, PPP3CB, SLC6A11, SCN2B, RAB18,
COL4A4, DNAJA2, MTUS1, B3GALT1, TIRAP, MEI1, PRMT8, DCK, ATP5MG, PLSCR5, CP, PLAAT1, KL, SPIN1, HSPA4L, FAM3C, PPARGC1A, CPEB3, PREX2, HOOK1, NRN1, CHMP2B, DIRAS3, SNHG32, CALHM6,
DPPA4, PDE11A, SIKE1, OSBPL1A, SNX14, LGI2, KCNB1, ATP12A, MICU3, EFCAB5, MTX2, GGPS1, MORC1, SIRT5, TMEM106B, PSTPIP1, TPTE2P1, PRSS16, ZNF812P, GPR61, SPANXA2-OT1, LOC729722, BRMS1L, MTMR9, CNIH1,
CRABP2, IL1B, CNKSR3, RNF175, MDH1, TNMD, CMPK1, CMAS, RUNDC3B, C2orf80, ISCA1, NCEH1, ADO, ATP5MC3, RAD51AP2, BMP8A, COXFA4, UBLCP1, HLA-DPB2, ANKRD20A12P, LYRM7, METTL21A, PIP5K1B, HCG26, KCMF1,
PWARSN, ABTB3, GBA3, PMS1, PRSS3P2, NDUFA1, AMZ2, PIKFYVE, CRHR1, SCARA5, POU2AF3, LARGE1, MAPDA, SLC7A7, CCDC178, ZFP57, GOLGA7, CUL3, DPPA2, EVPLL, OMG, CABP7, MTRR, KLRC1, PRUNE2,
NCAM2, KAZALD1, SUOX, ENPP5, SLC35F3, SEC23A, SDHB, TLCD4, SLC5A12, VTI1B, NPPA, DENND5A, EDN3, CFTR, RFK, LIG4, VAMP1, LINC01260, CELA2A, ZFAND1, SLC4A9, MSRB2, ABCG8, LOC100288798, ADAP1,
PHOX2B, OR7G2, C10orf71, SPNS3, SPATA7, ANKRD29, ASS1, ACTR10, DMAC1, LONRF3, PRSS1, GARIN5A, RAB6C, SCOC, ORC4, VSNL1, RHBDL2, KIAA0232, CBLN1, ABI1, NAPG, CDC37L1, PRSS3, TRHR, PLEKHF1,
TMEM255A, TIMM17A, NAP1L3, SACM1L, NDUFB5, OPA1, MAP3K2, GDF2, GUCY1B1, SPATA18, USP16, VSTM4, PYCARD, CTHRC1, EEF1E1, ARL1, ATP6V1G2, CRACR2A, CFAP90, ADAMTS8, CACYBP, C5orf47, KIF5C, KRT222, BCL2L10,
C1D, LOC100130746, PGAM1P5, RAB11A, PPM1A, TAX1BP1, SYTL2, COX7A1, MOBP, BIK, ANKRD46, SUPT3H, CCDC110, OIP5-AS1, LTK, SLC67A1, FATE1, CYP4A11, MYLK4, MRPL34, PPP3CA, ZNF222, NDUFA5, NGF, C2orf69,
PEAR1, TRIM54, PPIAL4G, NAPB, NEAT1, MORF4, CCZ1B, C9orf43, ACAP1, SLC2A13, CHAC2, ESRP1, SECISBP2L, ANKRD30B, SLC22A4, SDR16C5, VAPA, NDFIP2, RPL15, OR11H1, ANKRD20A8P, RNF152, HPCA, BCL2A1, NQO2,
BOLL, LAP3, NUDT12, NKIRAS1, LAMTOR3, TRIM69, MSANTD2, NLGN4X, ATAD1, ELOVL3, FBXO2, CAMSAP2, IMPA1, ADAMTS18, IFIT3, SYCE1L, PRKAG2, VAMP4, HLA-L, NEK11, KATNAL2, ACTR6, FAM174A, FAXC, KCNE2,
APOB, EPPK1, PNPLA4, NDUFS4, NINJ2, SCP2, RDH12, C5orf34, TRPM6, MINAR1, IFT20, HSPA12A, RGS13, FBXO9, MICU2, CNGB3, SULT1A1, ERBB4, LETMD1, EID2, MDGA2, ACSL3, ATP4A, CYS1, SELENOT,
PHLDA2, PLSCR1, MINDY3, OOEP, GLS2, CAMTA1, NIPSNAP3A, HEATR4, DONSON, FGF7P3, SEC62, HSPE1, KCTD8, TSNAX, LOC100128174, SLC25A40, ANKS1A, HDDC2, RGS4, GLYATL1P2, ST20-AS1, IRX4, CREBL2, TNFRSF6B, GPR137,
C18orf32, RALYL, MTFR1L, FGL1, NTPCR, NPVF, CPNE8, WDFY1, C3orf70, RCHY1, ATG5, KLHL34, FGL2, KRR1, TSGA10, DOCK10, KIF6, THOC7, CPEB2, FNDC5, MIGA1, GJB6, PRKAR1A, ZNF702P, SPDYE1,
GSTM4, RPRD1A, ARMCX3, GRXCR1, C10orf55, PNPLA8, ERO1A, PTAFR, PROCA1, HORMAD2, IFIT2, ANKRD13C, LRRK1, EPHA1, LINC03042, LOC644450, AGMAT, HPGD, SIAE, ATP6V1C1, SLC6A10PB, WSB2, DNAJB9, KRT24, KLHDC1,
RBAK, NRDE2, ATP6V1D, CDH12, KCNJ12, PERP, ETF1, FAM3B, SPANXB1, STARD3NL, HCCS, UTS2, EFR3A, RAPGEF4, DEMA1, NDUFAF5, IGSF11, KCNN4, WDFY4, AMDHD1, ATP13A4, TRMT9B, ST14, AP1M2, PCDHB9,
ZNF391, HIGD1A, RASSF8, SNX24, ZMYM4, BAG2, TUBE1, GPR162, CD37, EIF5, HIGD2A, HCP5, EFCAB7, ZNF185, OR10J3, CCDC198, ZNF271P, RAD1, AHI1, HCN3, SH3GLB1, PHYH, BEND6, CD302, MST1L,
SELENOM, UPP1, EPM2A, IRX6, CLUL1, LAMTOR5, PDE4A, FMR1, SPAG1, SHC4, BAMBI, KLHL4, DPP8, PCDH9, CIART, EPS8L1, ITK, REV3L, NLGN4Y, CASD1, EIF4E, ATP6V1H, PCGF3, KLHL10, SLC25A43,
TUSC3, UNC93B1, NT5E, TAF1D, SLC16A8, IGSF9B, HDHD2, EIF1AX, SCAMP1, SRPK2, ACSL6, NCF1C, HPF1, FUT8, KLRC2, RAB39B, ENOPH1, PPA2, LOC100131510, IFT25, TSPYL1, SOCS5, OTUD6A, DIPK1A, C1DP3,
B4GALT6, PCDHAC1, FBXW2, PEX5L, SPMIP5, N4BP3, SOWAHA, RIPPLY2, SLC60A1, RIC8B, KIR2DL4, LMBR1, SNX11, CPA3, PLA2G7, ARRDC2, PLA2G4F, PPP1R16B, CD163L1, SHISA3, UQCRC2, OLFM4, FTCDNL1, SPANXD, BBS7,
ALLC, RHOT1, COX7C, DLD, KIF21A, CMPK2, GUCA1B, XYLT1, MINDY2, RABL3, CFHR5, PARD6B, SAMSN1, SLC17A6, LNP1, TSPYL6, HIBADH, SDR42E1, AGTR1, RFX5, ZC3H15, HABP2, ZNF613, BCAS2, CARMIL1,
CLOCK, YPEL5, PCMTD1, TRIM37, PSMC2, SHOC2, GON7, TCEAL1, GK, DYNC2LI1, TMEM92, PDHX, APOBEC3A, TTC9B, PTEN, SUB1, SILC1, MGAT2, UBE2A, TMC1, ALDH5A1, LITATS1, STK32A, ARL8B, TSPAN8,
OR2L13, SLC25A33, VCPKMT, CAPZA3, ABCA6, KCNK6, CCNG1, NKG7, RGS19, LOC100129935, PPP2CA, EXOC8, NAA20, TCFL5, ZNHIT3, CATSPERD, GNG12, RWDD1, CORO6, GJC3, NGLY1, PRSS2, TRPC1, PDSS1, GLYATL1P4,
NMB, MATK, TCEA3, SLX4IP, HTR5A, HSD17B6, PIGY, MAN1A1, CUL2, RAB33B, SELENOW, RINL, LINGO2, TAS2R4, DGKA, CCDC160, MLYCD, ADNP2, ASB7, ARHGAP36, CSRP3, POU4F2, PTPMT1, STK39, PMP2,
SPANXN3, ERCC8, CALCB, TBC1D9, ABHD10, SCAND3, ZNF45, ZNG1A, DRC9, SUSD5, SAR1B, ZBTB8OSP1, ADAMTS3, TH, ANOS1, NBEA, TSC22D3, GPLD1, AGPS, TEF, SMTNL2, HSFY1, TMF1, EMC2, PROC,
HSPC081, HPRT1, TTC39B, IRS1, ANKRD30BP2, MRPL18, HSD17B1, SCN2A, SLC3A1, LRRK2, TRPM2, CCNI, FGF7P6, RIPK2, TSPAN9, TPTE, EHBP1L1, BTBD8, CAMK2G, COPS3, CNTNAP4, INTS4P1, MED4, TTC9, UBR3,
WASF3, MB21D2, BIVM, BMAL2, MARCHF1, BORCS7, MGAT4A, BMS1P12, CPM, EGFL6, POPDC2, NXT2, ASPH, SYCE3, RNF13, RESP18, OVOL1, OR14I1, ATP6V0A4, ACSL4, GSKIP, ZNF155, ATXN3L, UBE2V2, MAP9,
TRIM2, FAR1, ACBD3, ANKRD42, ZFAND4, HAS1, PALM2AKAP2, TIMM9, MOCS2, UQCR10, HYLS1, RAP1A, KLHL5, MRFAP1, ANKRD20A5P, CYP2S1, TMEM126B, RHOXF1, TMEM117, RORA, GDF6, ATP5PD, TAF13, CITED1, FUNDC1,
ASPHD1, ARL5A, TUBA4A, LINC01549, CCDC117, MC4R, MAPK9, CAMK2D, KIF3A, HSPE1P7, ZFAND6, WHAMMP3, REL, TMEM163, GPX2, ZNF25, PDE6D, NIPSNAP3B, PRKRA, MAFB, DGCR5, SNX4, DNAJB4, MMP2, TNNT1,
USP53, NT5C3B, PSMD12, ZNF507, ZNF541, CATSPERB, IFIT1, RAB6A, FBXL9P, PSMC6, CHIC2, ZBED5, DPY19L2P2, AUH, PIK3CB, SCRN3, IGSF10, LYPLA1, SLC66A1LP, MTHFD2, KCNK1, RBP7, DKK1, SPRYD7, POLR2M,
TBCA, GPC5, HSBP1L1, ATP5F1B, COMMD10, MPC1, PSMG1, KCNS2, TRUB1, ZNF267, ETFA, SIGLEC11, ANAPC4, URI1, PLPP7, TMEM38A, CLEC4G, FAM151B, OGDHL, EXTL2, RDH16, GPR160, DOCK4, SEC24B, CYP1A1,
H2AB1, AKTIP, CAPZA2, SLC19A3, IGLL3P, FERMT1, PAX2, LGALS16, C11orf87, NDUFB6, GHRL, HOMER2, MAP1LC3B, DMD, DDX1, ANKRD9, PEG10, SPRED1, TNFSF9, PRKCD, LINC00467, CARD14, BLVRA, OSTM1, KCNK12,
PSMB5, BSN, PLAU, GRB14, FLG2, FAM110C, MST1, SNCG, GHR, GALNT7, TRIM23, SLIRP, YIPF6, L2HGDH, LRP2, ARMC8, EXOC6B, FEZ2, P2RY12, LURAP1, COPS4, SEPTIN7P9, CDK17, LINC00622, NDUFAB1,
NARS2, SCML1, PPIAP31, APPL1, LRRN1, HSDL2, ASPRV1, EDN2, BBS10, DNM1L, TPTE2P6, MBIP, GPAT3, GLDN, ATP5F1A, TAC1, C6, SCN3A, FKBP3, NDUFAF6, LOC51145, MOAP1, CHRNA7, ZBTB21, SERTAD4-AS1,
ACKR2, ADSS2, EID1, HOXB5, CLEC9A, RFPL1S, SLCO1A2, ZNF799, PLPP6, ISG20, ZSCAN5B, SEC23IP, ALDOB, NDUFC1, CYLD, GSG1L, ME1, TFAP2B, MFAP3L, LMX1B, PSMA3-AS1, MLF1, IPCEF1, TM9SF3, OLA1,
CA11, GOT1, PPIP5K2, RNF128, CYP26B1, TNIP3, CIDECP1, EPCAM, TFG, NME7, PGCKA1, UQCRB, UPP2, OR4X2, RPS6KC1, RGS2, RASGRP2, USO1, PXDNL, MCF2, PM20D1, BDNF-AS, WFDC2, MRPS33, AKAP19,
CIBAR1, ZFR, SULT1A2, AQP9, MYRF, SANBR, CUZD1, SLC12A5, GUCY2GP, ATP5PDP3, SSTR1, LOC441666, BAIAP2L2, CFAP68, ZNF396, SLC30A5, B4GALT4, SENP7, SUSD2, SCN7A, RAMAC, MOSPD2, GORAB, PRSS50, RBBP7,
MAP2K1, C1QA, COPS8, KCNC1, LOC729164, FH, LAMB1, CA8, C9orf40, ZSCAN12, HSPB9, LYSMD3, OAT, CCPG1, MAP2K4, IRAK3, RNF14, CHCHD10, EREG, SESN1, CA10, MATN1-AS1, PPP2R3A, ANKRD7, SPANXA1,
BPGM, PNMT, BRIX1, MRPL1, FBXL13, CHRFAM7A, TMEFF1, CFAP410, ZCCHC17, HIPK4, CHST8, OSGIN2, LINC01548, LOC442293, CDC50A, SPTSSB, SLC18B1, TMC6, PRPH, NPPB, ARHGDIG, RASAL3, IL17RB, GKAP1, NAGS,
LINC00207, ADD3, EPB41L4B, RAB11FIP2, CCDC6, RAB1A, ACOXL, ZNF443, DNAJC25, GLIS1, SYNJ1, MST1P2, TIMP4, NDUFB9, ENPP1, PPARGC1B, THAP10, EPHX4, CPXM2, PLP1, DENND1B, TXNDC9, SLC25A41, NUP43, UNC5B-AS1,
HAGHL, ASGR1, ST8SIA6, TRAM1L1, CDKL2, TAF1B, JADE2, FGF14, SLC7A1, GALNT11, IL1RN, GPR143, LHFPL1, HOXD3, C10orf88, TPD52, VMA22, PYROXD1, SKAP1, LRRC40, LYPLAL1, HOXA2, CDH13, CEACAM4, SERPINB9,
TEX30, ABLIM3, ARHGEF33, DACH1, TXLNB, FAM167A-AS1, TMEM65, CATIP, CAPN7, ABCB10, TECTA, LGALS13, PVALB, HECTD2, CCDC7, BBOX1, KCND2, KRT72, CAPN12, CKMT1B, VCX2, UQCRHL, SCN4B, HTATSF1, TCAF2,
JKAMP, SRD5A2, HIGD2B, GHITM, HLA-DOA, MORN2, YIPF7, ZNF23, BIRC3, USF3, CCDC89, PTH1R, TENM1, SULF1, UBA3, SEC11C, NDUFAF4, MAP3K1, LOC100130691, GFRA1, PP12613, WNT2, SATL1, GABRA5, TMEM170B,
FBXO41, GCKR, CLIC3, STAMBPL1, PCDH7, NRXN1, LOC729732, LGALS14, PTPN20, DELEC1, PANK3, RREB1, PCDHA3, COG6, ZNF662, OR6C75, LRRC36, HOXA3, ANKRD20A9P, PDCD4, HOXB3, FBXO3, SMIM8, CFAP206, HSD11B1,
UFM1, PREPL, TSPAN2, CCNC, UBE2Q2, TENT4B, C2CD2, ARG1, GPR149, CLCNKB, PACSIN1, FAM91A1, PTS, EPS8L2, GOLT1A, UBE2W, EMB, PEX3, LGSN, SNAP91, MADCAM1, ERG, MARCHF3, TLE2, FAM89A,
TARS3, LUZP1, CRBN, FBXO25, TMEM229B, CDYL2, ARHGAP20, OR10J5, BOLA3, DNLZ, MAGEL2, FAIM, TNFRSF11A, TMEM126A, ST6GALNAC6, NOD2, PIP5KL1, ANO3, MMUT, THUMPD3, PPM1B, SULT1A4, FBXO45, DLK1, PEX2,
NT5DC1, STX11, RAG1, MCHR1, SFXN5, CEP19, ETS2, CADM2, AP1S3, GDE1, NCOA4, LINC01140, GRAMD1C, VPS50, EDNRB, FLNA, LINC01346, SLC15A2, DSTN, PAX3, DCBLD2, FAM225A, DSTNP3, NIPAL1, GTF2F2,
LOC441052, B3GALT5-AS1, TMEM132C, GALNTL6, AP1S2, CYP46A1, RASSF4, HS3ST3A1, PEX7, CSN1S1, GEMIN8P4, RETREG1, CKMT1A, ZNG1E, ASGR2, PHAX, NGRN, ASB11, HCFC2, ZNF248, OXCT1, ANKRD23, WFDC1, KLRC4, INSYN1,
PTGS2, LYRM2, RIPK4, ULK4P3, CYP24A1, SNX18, VAT1L, TPTE2P3, MPHOSPH6, MKKS, PSME3IP1, KCTD4, IP6K2, CGRRF1, CFAP221, TMEM154, SETDB2, TF, RELL2, ZNF875, CRMA, AFAP1L2, TOM1, RAB26, DPY19L2P3,
DPP10, GSAP, SACS, LGI1, ACBD5, GCSH, RUFY3, RLN2, AASDHPPT, LOC100134173, SPIN3, WFDC3, SLC35G2, TTC1, KGD4, PLEKHA8, NFU1, DNER, KRTAP19-6, DRD3, VCX, TAF2, NDUFB1, IL1R2, MSANTD3,
LRATD1, NDUFS1, C2orf92, STX1B, GALNT1, TMEM231, ANGPTL5, TMEM191C, VWC2L, USP8, LIN7B, GJD4, TMEM116, SKAP2, ATP5F1C, HEBP1, ASIC4, SLC22A15, L3MBTL4, CIBAR1P2, SLC25A36, NETO1, OAS1, FAM216A, PHLDA3,
SNN, MAP3K21, CTNNB1, FGF2, PARD6A, ZNF518B, PEX1, LINC01106, SLC35F4, SLC16A14, IFI27, CDKN1A, RHOXF2, MACC1, CCZ1, ZBTB4, TMED5, HSP90AA1, MFSD8, BZW1, LOC727983, TRIM50, MGAT3, FAM168B, ANKIB1,
ALG14, SMOC2, DTNA, RABEP1, UGP2, COX20, OR52K2, RWDD3, TDRD3, SNX10, FKBP1B, ITGB1BP1, SLC8A1, SCMH1, TSPAN7, SPAG17, GEMIN2, FAM20A

Genes (129):
SLC35A1 LZTS2 POLR3GL GGA1 ATAD3B SERPING1 NUP188 LIMD1 PAX1 MUC2 BCKDHA ESYT2 SLC13A2 LRRC20 POU2F2 TMEM147 LINC01191 PRF1 RFX1 LOC100130093 HELQ DDB1 TNNT3 C7orf57 ELOA
CREBBP DHX34 NELFE DHX37 CLN5 BRAT1 GNL3L LOC150776 ADGRD2 ARPIN SIGLEC15 POLR2G MAPKAPK2 ATF7IP TCOF1 NAPRT MANF HUWE1 TALDO1 MDC1 INTS4 USP30 SH2D6 ADAT3 RNPEPL1
ALG9 MAPK1IP1L STRADA PSMB2 CHIT1 SEMA6C MBD1 NUMA1 REP15 MOGS ECT2L HDLBP GTF3C5 CALCOCO1 KRTAP12-4 ULK2 GSTCD TMEM219 CORO2B DLX4 FANCA FAHD2B MTHFD1 DCHS2 MAP3K14
UNC45A SART1 APEX2 ZSWIM8 LINC01521 VPS39 MRGPRE ZSCAN12P1 PPIB PTBP3 ARHGAP27 IGSF9 COQ9 LOC284412 GLB1 RUSC1-AS1 APOA5 EIF5AL1 TEPSIN DNM2 ABCA12 PLSCR3 ST8SIA2 FLJ34521 DMRTA2
ABL2 CUTALP IL17RE GON4L TMEM238 SZT2 BPNT1 DDB2 PXMP4 PABIR2 SETD5 SVIL CPSF1 HSPBAP1 ARHGAP1 ZSWIM9 SP9 DCHS1 AP5Z1 CADM4 ENTPD5 SRRM4 TIMP2 EMX2OS ZNF688
JUN MYO9B CDH16 TBC1D17

Gene list: principal sensory nucleus of trigeminal nerve
The principal sensory nucleus (or chief sensory nucleus of V) is a group of second order neurons which have cell bodies in the dorsal Pons. It receives information about discriminative sensation and light touch of the face as well as conscious proprioception of the jaw via first order neurons of CN V. Most of the sensory information crosses the midline and travels to the contralateral ventral posteriomedial (VPM) of the thalamus via the Ventral Trigeminothalamic Tract, but information of the oral cavity travels to the ipsilateral Ventral Posteriomedial (VPM) of the thalamus via the Dorsal Trigeminothalamic Tract. [WP,unvetted]. (Uber Anatomy Ontology, UBERON_0002597)
